Organism: Mus musculus
Source: Rat Genome Database disease ontology annotations
Evidence codes: EXP inferred from experiment; IMP mutant phenotype; ISO sequence orthology

Genes annotated directly (56):
- Dnmt3a (DNA methyltransferase 3A): ISO from ClinVar PMID:25741868
- Wnt1 (WNT family member 1): ISO from ClinVar PMID:22653731
- Pomc (pro-opiomelanocortin-alpha): ISO from CTD PMID:1676337
- Chrm2 (cholinergic receptor, muscarinic 2, cardiac): ISO from CTD PMID:11181912
- Adora1 (adenosine A1 receptor): ISO from CTD PMID:18313046
- Gcg (glucagon): ISO from CTD PMID:3277781
- Nus1 (NUS1 dehydrodolichyl diphosphate synthase subunit): ISO from ClinVar PMID:25741868
- Edn1 (endothelin 1): ISO from CTD PMID:1309933
- Edn3 (endothelin 3): ISO from CTD PMID:1309933
- Kng1 (kininogen 1): ISO from CTD PMID:1281941
- Ndufaf8 (NADH:ubiquinone oxidoreductase complex assembly factor 8): ISO from ClinVar PMID:25741868
- Agt (angiotensinogen): ISO from CTD PMID:9519251
- Creld1 (cysteine-rich with EGF-like domains 1): ISO from ClinVar PMID:25741868
- Cyp2d22 (cytochrome P450, family 2, subfamily d, polypeptide 22): ISO from CTD PMID:19284319
- Casq2 (calsequestrin 2): ISO from ClinVar PMID:23861362
- Kcna1 (potassium voltage-gated channel, shaker-related subfamily, member 1): ISO from ClinVar PMID:23349320
- Trh (thyrotropin releasing hormone): ISO from CTD PMID:6350720
- Ahcy (S-adenosylhomocysteine hydrolase): ISO from ClinVar PMID:19177456
- Hcn4 (hyperpolarization-activated, cyclic nucleotide-gated K+ 4): ISO from ClinVar
- F11 (coagulation factor XI): ISO from ClinVar PMID:15026311
- Tac1 (tachykinin 1): ISO from CTD PMID:2445440; ISO PMID:2471579
- Nts (neurotensin): ISO from CTD PMID:2326505
- Cyp1a1 (cytochrome P450, family 1, subfamily a, polypeptide 1): ISO from CTD PMID:26988683
- Nisch (nischarin): ISO from CTD PMID:11486246
- Qars1 (glutaminyl-tRNA synthetase 1): ISO from ClinVar PMID:28492532
- Gnrh1 (gonadotropin releasing hormone 1): ISO from CTD PMID:6350720
- Cited2 (Cbp/p300-interacting transactivator, with Glu/Asp-rich carboxy-terminal domain, 2): ISO from ClinVar PMID:25741868
- Tacr1 (tachykinin receptor 1): ISO from CTD PMID:9696263
- Apob (apolipoprotein B): ISO from ClinVar PMID:10388479
- Prl (prolactin): ISO from CTD PMID:6350720
- Ugp2 (UDP-glucose pyrophosphorylase 2): ISO from ClinVar PMID:25741868
- Htr1a (5-hydroxytryptamine (serotonin) receptor 1A): ISO from CTD PMID:2207497
- Gnb1 (guanine nucleotide binding protein (G protein), beta 1): ISO from ClinVar PMID:25741868
- Magel2 (MAGE family member L2): ISO from ClinVar PMID:25473036
- Ago2 (argonaute RISC catalytic subunit 2): ISO from ClinVar PMID:25741868
- Dot1l (DOT1 like histone lysine methyltransferase): ISO from ClinVar PMID:37827158
- Scn5a (sodium channel, voltage-gated, type V, alpha): ISO from ClinVar PMID:16199547
- Slc30a5 (solute carrier family 30 (zinc transporter), member 5): IMP PMID:12095919
- Chrna3 (cholinergic receptor, nicotinic, alpha polypeptide 3): ISO from ClinVar PMID:25741868
- Cacna1d (calcium channel, voltage-dependent, L type, alpha 1D subunit): ISO from CTD PMID:26831068
- Taf1 (TATA-box binding protein associated factor 1): ISO from ClinVar
- Surf1 (surfeit gene 1): ISO from ClinVar PMID:28492532
- Ryr1 (ryanodine receptor 1, skeletal muscle): ISO from ClinVar PMID:25741868
- Gnai2 (G protein subunit alpha i2): ISO from CTD PMID:17277016
- Trpm4 (transient receptor potential cation channel, subfamily M, member 4): ISO from ClinVar PMID:21887725
- Edn2 (endothelin 2): ISO from CTD PMID:1309933
- Uts2 (urotensin 2): ISO from CTD PMID:16160878
- Mc4r (melanocortin 4 receptor): ISO PMID:24400148
- Lhb (luteinizing hormone beta): ISO from CTD PMID:6350720
- Hesx1 (homeobox gene expressed in ES cells): ISO from ClinVar PMID:19093031
- Drd2 (dopamine receptor D2): ISO from CTD PMID:10626749
- Pdyn (prodynorphin): ISO from CTD PMID:1676337
- Hecw2 (HECT, C2 and WW domain containing E3 ubiquitin protein ligase 2): ISO from ClinVar
- Ins1 (insulin I): EXP from CTD PMID:3525850
- Crh (corticotropin releasing hormone): ISO from CTD PMID:6093200
- Qrich1 (glutamine-rich 1): ISO from ClinVar PMID:25741868

Disease: Bradycardia
Cardiac arrhythmias that are characterized by excessively slow HEART RATE, usually below 50 beats per minute in human adults. They can be classified broadly into SINOATRIAL NODE dysfunction and ATRIOVENTRICULAR BLOCK.
Identifier: DOID:9007001
Synonyms: Bradyarrhythmia; Bradyarrhythmias; Bradycardias
Parent terms: is a Cardiac Arrhythmias
Child terms with annotated genes: Sinoatrial Node Dysfunction and Deafness (1)
